Organism: Homo sapiens
Source: miEAA, NPInter mature

microRNAs (1):
hsa-miR-299-3p

microRNA set: AC024560.3
